autosomal dominant keratitis
Danio rerio, Alliance of Genome Resources disease annotations

A keratitis characterized by corneal opacification and vascularization and foveal hypoplasia that has material basis in heterozygous mutation in the PAX6 gene on chromosome 11p13.

Identifier: DOID:0111383
Synonyms: dominantly inherited keratitis; hereditary keratitis
Parent terms: is a autosomal dominant disease; is a keratitis
Child terms with annotated genes: autosomal dominant keratitis-ichthyosis-deafness syndrome (1)
Evidence codes: IEA electronic annotation

Associated genes (2):
- pax6a (paired box 6a): implicated via orthology, IEA based on PAX6 (Hsa)
- pax6b (paired box 6b): implicated via orthology, IEA based on PAX6 (Hsa)

Further genes annotated to more specific terms (1):
gjb8
